Organism: Mus musculus
Source: Mouse Genome Informatics, Mammalian Phenotype annotations of single-gene genotypes

Genes whose perturbation gives this phenotype (2):
- Slc13a1 (solute carrier family 13 (sodium/sulfate symporters), member 1): Slc13a1<tm1Mark>/Slc13a1<tm1Mark> PMID:14578452; Slc13a1<tm1Mark>/Slc13a1<+> PMID:14578452
- Slc26a1 (solute carrier family 26 (sulfate transporter), member 1): Slc26a1<tm1Mark>/Slc26a1<tm1Mark> PMID:20160351

Phenotype: increased urine sulfate level
an increase in amount of sulfates in the urine
Identifier: MP:0009472
Synonyms: hypersulfaturia; hypersulphaturia; increased urine sulphate level
Parent terms: is a abnormal urine sulfate level
